Set: g-protein coupled purinergic nucleotide receptor signaling pathway
Species: Homo sapiens
Database: Harmonizome dataset GO Biological Process Annotations
Description: The series of molecular signals generated as a consequence of a receptor binding to an extracellular purine nucleotide and transmitting the signal to a heterotrimeric G-protein complex to initiate a change in cell activity. (Gene Ontology, GO_0035589)
Link: http://amigo.geneontology.org/amigo/term/GO:0035589
Set type: biological process
Association: gene-biological process associations from curated gene annotations
Measurement: association by literature curation

Genes (14):
- GPR171 (G protein-coupled receptor 171)
- GPR34 (G protein-coupled receptor 34)
- GPR87 (G protein-coupled receptor 87)
- P2RY1 (purinergic receptor P2Y1)
- P2RY10 (P2Y receptor family member 10)
- P2RY11 (purinergic receptor P2Y11)
- P2RY12 (purinergic receptor P2Y12)
- P2RY13 (purinergic receptor P2Y13)
- P2RY14 (purinergic receptor P2Y14)
- P2RY2 (purinergic receptor P2Y2)
- P2RY4 (pyrimidinergic receptor P2Y4)
- P2RY6 (pyrimidinergic receptor P2Y6)
- P2RY8 (P2Y receptor family member 8)
- PTAFR (platelet activating factor receptor)
